Organism: Saccharomyces cerevisiae S288C
Source: Saccharomyces Genome Database phenotype annotations

Genes whose perturbation gives this phenotype (1):
- CDC9 (DNA ligase (ATP) CDC9): reduction of function, classical genetics PMID:195865

Phenotype: X ray resistance: absent
The level of resistance to X ray exposure.
